Megakaryocytes, Spleen
Homo sapiens, ScType database

Tissue: Spleen

Expressed markers (15):
LINC00989, EGF, MMRN1, RAB27B, SELP, ELOVL7, LINC00504, GP6, RP11-556I14.2, RP11-930O11.1, LY6G6F, ITGB3, RP11-152K4.2, HPSE, GP1BA
